Phenotype: utilization of carbon source: increased (oleic acid)
Species: Saccharomyces cerevisiae S288C
Database: Saccharomyces Genome Database phenotype annotations
Parent terms: is a utilization of carbon source: increased

Genes whose perturbation gives this phenotype (1):
- MPF1 (Mpf1p): null, classical genetics, increased growth relative to wt when grown using oleic acid as sole carbon source on a synthetic med PMID:40175596; overexpression, classical genetics, slightly increased growth of the PH domain mutant when overexpressed compared to wt when cells are g PMID:40175596
